# Histone deacetylase superfamily

Organism: Homo sapiens
Source: Harmonizome dataset InterPro Predicted Protein Domain Annotations
Set type: protein domain
Association: protein-protein domain associations by sequence similarity to domain signatures
Measurement: association by computational motif search

Genes (11):
HDAC1 HDAC10 HDAC11 HDAC2 HDAC3 HDAC4 HDAC5 HDAC6 HDAC7 HDAC8 HDAC9

Link: https://www.ebi.ac.uk/interpro/entry/IPR000286
